Compound: SKF-75670
Species: Homo sapiens
Database: Probes & Drugs

Targets (7):
- BLM (BLM RecQ like helicase): biochemical pActivity 8.49
- DRD1 (dopamine receptor D1): agonist; biochemical pActivity 8.72; cellular pActivity 9.35
- DRD2 (dopamine receptor D2): biochemical pActivity 6.08
- KDM4E (lysine demethylase 4E): biochemical pActivity 4.7
- MAPT (microtubule associated protein tau): biochemical pActivity 5.25
- MTOR (mechanistic target of rapamycin kinase): cellular pActivity 4.7
- PMP22 (peripheral myelin protein 22): biochemical pActivity 4.07
